Insulin-like growth factor-II (IGF2)
Therapeutic Target Database, clinical trial target

Gene: IGF2
Synonyms: T3M-11-derived growth factor; Somatomedin-A; Somatomedin A; PP1446; Insulin-like growth factor II; Insulin-like growth factor 2; IGF-II
Function: Major fetal growth hormone in mammals. Plays a key role in regulating fetoplacental development. IGF-II is influenced by placental lactogen. Also involved in tissue differentiation. Positively regulates myogenic transcription factor MYOD1 function by facilitating the recruitment of transcriptional coactivators, thereby controlling muscle terminal differentiation. In adults, involved in glucose metabolism in adipose tissue, skeletal muscle and liver. Acts as a ligand for integrin which is required for IGF2 signaling. The insulin-like growth factors possess growth-promoting activity.

Drugs by highest clinical status
Phase 2: Dusigitumab (inhibitor); Xentuzumab
